# GO0016055 wnt receptor signaling pathway

Organism: Mus musculus
Source: miEAA, miRWalk GO mature

microRNAs (41):
- mmu-miR-19b-3p
- mmu-miR-124-3p
- mmu-miR-17-5p
- mmu-miR-362-5p
- mmu-miR-31-5p
- mmu-miR-181a-5p
- mmu-miR-9-5p
- mmu-miR-30e-5p
- mmu-let-7c-5p
- mmu-miR-324-3p
- mmu-miR-297a-5p
- mmu-miR-26b-5p
- mmu-miR-541-5p
- mmu-miR-24-3p
- mmu-miR-27b-3p
- mmu-miR-709
- mmu-miR-210-3p
- mmu-let-7b-5p
- mmu-miR-449a-5p
- mmu-miR-23a-3p
- mmu-miR-7b-5p
- mmu-miR-103-3p
- mmu-miR-136-5p
- mmu-miR-34b-5p
- mmu-miR-122-5p
- mmu-miR-301b-3p
- mmu-miR-425-5p
- mmu-miR-26a-5p
- mmu-miR-184-3p
- mmu-miR-340-5p
- mmu-miR-29b-3p
- mmu-miR-758-3p
- mmu-miR-223-3p
- mmu-miR-194-5p
- mmu-miR-195a-5p
- mmu-miR-16-5p
- mmu-miR-15a-5p
- mmu-miR-149-5p
- mmu-miR-451a
- mmu-miR-96-5p
- mmu-miR-200a-3p
